Set: Goodpasture syndrome
Species: Homo sapiens
Database: Enrichr library Rare Diseases GeneRIF Gene Lists
Set type: genes associated with a disease
Resource: https://www.ncbi.nlm.nih.gov/gene/about-generif

Genes (30):
- ADAM10 (ADAM metallopeptidase domain 10)
- ADAM17 (ADAM metallopeptidase domain 17)
- ANGPT2 (angiopoietin 2)
- AXL (AXL receptor tyrosine kinase)
- BLVRA (biliverdin reductase A)
- C1QA (complement C1q A chain)
- CERT1 (ceramide transporter 1)
- COL18A1 (collagen type XVIII alpha 1 chain)
- COL4A3 (collagen type IV alpha 3 chain)
- COL4A4 (collagen type IV alpha 4 chain)
- COL4A5 (collagen type IV alpha 5 chain)
- EPO (erythropoietin)
- FCAR (Fc alpha receptor)
- FCGR2A (Fc gamma receptor IIa)
- FCGR2B (Fc gamma receptor IIb)
- FCGR3A (Fc gamma receptor IIIa)
- FCGR3B (Fc gamma receptor IIIb)
- HLA-DPB1 (major histocompatibility complex, class II, DP beta 1)
- HLA-DQB1 (major histocompatibility complex, class II, DQ beta 1)
- HLA-DRB1 (major histocompatibility complex, class II, DR beta 1)
- HMOX1 (heme oxygenase 1)
- ICAM1 (intercellular adhesion molecule 1)
- MPO (myeloperoxidase)
- PRTN3 (proteinase 3)
- SH2D1A (SH2 domain containing 1A)
- SYK (spleen associated tyrosine kinase)
- TNF (tumor necrosis factor)
- TNFSF13 (TNF superfamily member 13)
- TNFSF13B (TNF superfamily member 13b)
- VCAM1 (vascular cell adhesion molecule 1)
